cyclic nucleotide biosynthetic process
Mus musculus, Gene Ontology annotations

The chemical reactions and pathways resulting in the formation of a cyclic nucleotide, a nucleotide in which the phosphate group is in diester linkage to two positions on the sugar residue.

Identifier: GO:0009190
Synonyms: cyclic nucleotide anabolism; cyclic nucleotide biosynthesis; cyclic nucleotide formation; cyclic nucleotide synthesis
Parent terms: is a nucleotide biosynthetic process; is a cyclic nucleotide metabolic process
Child terms with annotated genes: cAMP biosynthetic process (18); cGMP biosynthetic process (17)
Aspect: biological process
Evidence codes: IEA electronic annotation

Genes annotated directly: involved in, IEA (21):
- Adcy10 (adenylate cyclase 10)
- Npr2 (natriuretic peptide receptor 2)
- Gucy1b2 (guanylate cyclase 1, soluble, beta 2)
- Adcy9 (adenylate cyclase 9)
- Adcy1 (adenylate cyclase 1)
- Adcy2 (adenylate cyclase 2)
- Adcy8 (adenylate cyclase 8)
- Npr1 (natriuretic peptide receptor 1)
- Gucy2g (guanylate cyclase 2g)
- Adcy4 (adenylate cyclase 4)
- Gucy1a2 (guanylate cyclase 1, soluble, alpha 2)
- Gucy2f (guanylate cyclase 2f)
- Gucy2e (guanylate cyclase 2e)
- Adcy5 (adenylate cyclase 5)
- Adcy7 (adenylate cyclase 7)
- Adcy6 (adenylate cyclase 6)
- Gucy2d (guanylate cyclase 2d)
- Gucy1b1 (guanylate cyclase 1, soluble, beta 1)
- Gucy1a1 (guanylate cyclase 1, soluble, alpha 1)
- Adcy3 (adenylate cyclase 3)
- Gucy2c (guanylate cyclase 2c)

Further genes annotated to more specific terms (14):
Adcyap1, Adcyap1r1, Cartpt, Ednrb, Nppa, Nppb, Nppc, Npr3, Ntsr1, Ostn, Ptger2, Ptger3, Ptger4, Pth2
